Organism: Mus musculus
Source: Alliance of Genome Resources curated wild-type expression
Aspect: anatomical structure

Genes expressed here (27):
- Me3 (malic enzyme 3, NADP(+)-dependent, mitochondrial): (TS28, RNA in situ)
- Slc17a3 (solute carrier family 17 (sodium phosphate), member 3): (TS28, RNA in situ)
- Cyp2j6 (cytochrome P450, family 2, subfamily j, polypeptide 6): (TS28, RNA in situ)
- C1qbp (complement component 1, q subcomponent binding protein): (TS28, RNA in situ)
- Sostdc1 (sclerostin domain containing 1): (TS28, knock-in reporter) PMID:17943079
- Ctnnb1 (catenin beta 1): (TS28, RNA in situ)
- Slc5a3 (solute carrier family 5 (inositol transporters), member 3): (TS28, RNA in situ)
- Fxyd2 (FXYD domain-containing ion transport regulator 2): (TS28, RNA in situ)
- Dlst (dihydrolipoamide S-succinyltransferase): (TS28, RNA in situ)
- Clcnka (chloride channel, voltage-sensitive Ka): (TS28, RNA in situ)
- Umod (uromodulin): (TS28, immunohistochemistry); (TS28, immunohistochemistry) PMID:18618131; 2 more
- Cldn6 (claudin 6): (TS28, RNA in situ)
- Lig1 (ligase I, DNA, ATP-dependent): (TS28, RNA in situ)
- Spp1 (secreted phosphoprotein 1): (TS28, RNA in situ)
- Col18a1 (collagen, type XVIII, alpha 1): (TS28, RNA in situ)
- Cdh11 (cadherin 11): (TS28, RNA in situ)
- Ccnd1 (cyclin D1): (TS28, RNA in situ)
- Itga7 (integrin alpha 7): (TS28, RNA in situ)
- Aard (alanine and arginine rich domain containing protein): (TS28, RNA in situ)
- Ttr (transthyretin): (TS28, RNA in situ)
- Aldh1l1 (aldehyde dehydrogenase 1 family, member L1): (TS28, RNA in situ)
- Plau (plasminogen activator, urokinase): (TS28, RNA in situ)
- Actc1 (actin, alpha, cardiac muscle 1): (TS28, RNA in situ)
- Lamb1 (laminin B1): (TS28, RNA in situ)
- Hhex (hematopoietically expressed homeobox): (TS28, RNA in situ)
- Slc12a1 (solute carrier family 12, member 1): (TS28, RNA in situ)
- Mt1 (metallothionein 1): (TS28, RNA in situ)

Structure: distal straight tubule of outer stripe of outer medulla
Identifier: EMAPA:29671
Parent terms: part of loop of Henle of outer stripe of outer medulla
